Organism: Mus musculus
Source: miEAA, GO Annotations indirect mature

microRNAs (18):
- mmu-miR-291a-3p
- mmu-miR-3470b
- mmu-miR-3087-3p
- mmu-miR-294-3p
- mmu-miR-302d-3p
- mmu-miR-434-3p
- mmu-miR-150-5p
- mmu-miR-5127
- mmu-miR-105
- mmu-miR-1896
- mmu-miR-302a-3p
- mmu-miR-302b-3p
- mmu-miR-3110-5p
- mmu-miR-1981-5p
- mmu-miR-5125
- mmu-miR-295-3p
- mmu-miR-378a-3p
- mmu-miR-1971

microRNA set: rRNA pseudouridine synthesis (GO:0031118)
